# PSMD7

Organism: Homo sapiens
Source: Harmonizome dataset Pathway Commons Protein-Protein Interactions
Set type: interacting protein
Association: protein-protein associations from low-throughput or high-throughput protein-protein interaction data
Measurement: association by data aggregation

proteasome (prosome, macropain) 26S subunit, non-ATPase, 7. The 26S proteasome is a multicatalytic proteinase complex with a highly ordered structure composed of 2 complexes, a 20S core and a 19S regulator. The 20S core is composed of 4 rings of 28 non-identical subunits; 2 rings are composed of 7 alpha subunits and 2 rings are composed of 7 beta subunits. The 19S regulator is composed of a base, which contains 6 ATPase subunits and 2 non-ATPase subunits, and a lid, which contains up to 10 non-ATPase subunits. Proteasomes are distributed throughout eukaryotic cells at a high concentration and cleave peptides in an ATP/ubiquitin-dependent process in a non-lysosomal pathway. An essential function of a modified proteasome, the immunoproteasome, is the processing of class I MHC peptides. This gene encodes a non-ATPase subunit of the 19S regulator. A pseudogene has been identified on chromosome 17. [provided by RefSeq, Jul 2008] (NCBI Entrez Gene Database, 5713)

Genes (561):
COPS2, MAX, WASHC5, LANCL1, CDC20, KLC1, PLIN3, TST, ATXN10, IPO8, LRPPRC, ATP4A, PRICKLE1, ATP2A1, PSMA4, HSPA2, AIMP1, ABCF1, CCNE2, ATP6AP2, CHI3L1, RNF11, RAD23B, RBX1, RELA,
CNOT10, DNM2, GRK3, GANAB, NDUFS1, PSMD8, CAPN2, ANAPC2, ITGB2, SLC7A5, PPP2R5A, SERPINH1, INO80C, HNRNPH1, GPT2, BZW2, HSPA1B, FECH, PSMA6, EFTUD2, CCT8, CCNA2, P4HA2, MYO1C, TAF1,
INO80E, DNAJC9, BTRC, HSP90B1, RPLP0, SUCLA2, MSH2, GFPT1, SLC1A5, CCT5, XRCC6, HUWE1, EIF4G1, SART3, CSNK1A1, NACC1, SF3A1, ACOT8, DHCR7, IKBKE, KIF5A, ATG7, GNAS, CYRIB, AP3B1,
PPP2R1A, SDF2, IDH2, OPLAH, PAICS, ATP6V1A, KCTD12, ABCD1, ELMO2, RNF146, N4BP3, CKAP4, VAPB, PABPC3, PSMA3, CDC26, PSMD4, NFKB1, BAG6, ACTL6A, SRPRA, FKBP8, LPCAT2, MOGS, ATP2A2,
ATP6V1B2, DHX9, ATAD3C, SRPRB, DOCK8, SCCPDH, COPS6, COPS8, RNF20, UBC, POLDIP3, PSMD5, ANAPC11, KIF5B, COPE, PLAA, MCM2, PLK1, RAD23A, UBE3C, PRKACB, UBE2C, MCM6, PSMC3, UFD1,
PLS3, ANAPC7, FDFT1, COPB1, IARS1, ANAPC10, PSMA1, MTA2, REX1BD, APBA2, XRCC4, YY1, PPP2CB, APC, PPP2R1B, USP9Y, DNM1L, RFC3, DNM3, HNRNPM, HSP90AA2P, USP20, KHSRP, RUVBL1, GMPS,
HARS1, DDB1, MYO1E, COPG1, PPA2, PSMB1, NFRKB, FASN, GARS1, PSMD10, RPS6KA3, CANX, RPS6KA1, UCHL3, PSMD1, ATAD3A, AP2B1, DNAJA2, IMPDH2, CDC27, ALDH1L2, OGDHL, ACTG1, ERLIN2, WDR77,
TNKS2, TMPO, DYNC1I2, ATL3, ACTN4, OAZ3, ARHGAP4, SLC25A24, CCT7, RFC2, COPS3, NIBAN1, ESYT2, ZNF770, PSMA5, IDH1, CNOT11, USP14, FZR1, BABAM1, COLGALT1, AP1B1, PPP2R5E, PSMB7, DNAJB11,
ACLY, DPYSL2, PRKCSH, BUB3, CUL4A, TNKS, LRRC8C, XPO1, VAPA, MAD2L1, RFC4, CDC16, MAP7D1, MYH9, QARS, PRKAG1, HSPA9, OAZ1, NR3C1, PSMD13, TUBB4A, ALDH18A1, BUB1B, DYNC1LI2, VCP,
HADHA, STXBP2, AXIN1, FAF2, ECI2, GNAO1, DHX15, PSMB6, ANAPC4, KLHL12, NSF, ATXN7, OLA1, VARS1, RUVBL2, CTPS1, HSPA8, CSTF3, PCBP1, HSPD1, KTN1, CUL4B, UQCRC2, CDK1, PRKACA,
CCT2, SKP1, NUMB, INO80B, AARS1, CDK2, HYOU1, SDF2L1, COPG2, AFG3L2, ATP5F1B, PSME2, HSP90AB1, PDCD6IP, PPP2CA, SEC23B, PSMC6, CCT6A, XPOT, SMURF2, NEK9, PPP1CB, CDC23, GNAI3, PPP2R5B,
OAZ2, KARS1, MPG, RNH1, CCNA1, USP15, ERLIN1, CARS1, DHCR24, HADHB, HNF4A, E2F1, SCAMP3, INO80, TPP1, KIF5C, EIF4G3, SCFD2, XPO7, SLC25A13, PSMD11, HAT1, PRR4, SDF4, COPB2,
ACADM, TUBAL3, DNM1, CARD9, KCNQ1, SEC63, PLEKHA7, PSMD3, SCYL1, VDAC2, SLC3A2, HERC2, RNPEP, PPP1CA, CYFIP2, PSMB2, TNPO2, VIM, RARS1, PLEC, CAP1, ACTN3, UBA1, GLI3, CAT,
TRIM5, ATP1A3, NCAPG, PPP2R2A, HECW1, PFKP, PSMC1, GALK1, NUCLEOLIN, LARS1, OGDH, CALM1, ATP1A4, SRXN1, EIF4A2, GNAL, GRK2, EEF2, ADK, SEM1, CORO7, GNA12, SH3BP1, PHGDH, IKBIP,
PSMC4, UBE2E1, MYO1F, DNAJA1, CKS1B, PDHA1, ACTG2, EIF3D, TRIP13, SLC2A4, PDHB, ACTR5, UBA7, TXNL1, PRKCD, AGPAT5, IKBKB, PABPC4, PSMD12, PFKL, SDHA, HSP90AB2P, GART, PSMC5, REL,
PRKDC, CPSF6, TRAP1, VPS35, MARS1, UCHL5, ESYT1, EIF3H, ATP2B4, SMARCB1, CPT1A, LMAN2, ALAD, PPP1CC, CNOT3, HEATR3, ANAPC5, PSMA2, NCSTN, PTPN2, EIF3F, LCP1, IKBKG, MYC, IPO9,
ACTN1, SYNCRIP, CYRIA, ABRAXAS2, CLTC, RAD17, UBAC1, EIF4A1, UBB, ATP1A2, DDOST, RPS13, ATAD3B, POLD1, TRAF6, CUL3, CUL1, ADRM1, NRDC, ERGIC3, SUMO2, RRM1, PSMC2, NEURL4, RPS27A,
NONO, SUMO3, PPP2R5D, ELOB, PPT1, XPO4, IPO5, COPS7A, EIF3C, PRMT1, CSDE1, PLS1, CLGN, PSMD6, PDIA6, INO80D, NOS2, IMMT, UBE2D1, SUFU, TUBA4A, CDC37, COPS5, NCKAP1L, FBXO6,
TUFM, RAB1A, PABPC1, ATP2A3, ACTR8, STAT3, DCAF1, GSK3B, MCM4, HNRNPR, ALDH2, MCRS1, KPNB1, GFPT2, CAPZA1, ITCH, ATP1A1, PSMB4, DLST, CAND1, SLC25A12, ZWILCH, ELOC, RPS6KA2, TNPO1,
CSE1L, EXOC5, APEH, CYFIP1, TFPT, RGPD6, TARS1, BABAM2, TIMM50, NOMO1, PCBP2, EIF3B, GNA13, HSP90AA4P, M6PR, PSMD14, ATP2B2, ANAPC1, TUBB8, ATP2B3, XRCC5, SERPINB8, PSMA8, PTK2B, CAMK2D,
HSP90AA1, PSMA7, HSP90AB4P, ARHGEF2, PRMT5, SQOR, AMER1, EEF1D, HSPA5, COPS4, PSMD2, ILKAP, CUL5, OTULINL, SUN2, SKP2, EEF1G, KCMF1, SURF4, PSMB5, MYO1A, TUBB1, TECR, PON2, TRIM28,
AHCY, SYTL4, ATAD1, FAR1, PSME4, ACTN2, SFXN3, HNRNPD, PRKN, CTPS2, GNAT3, PSMB3, PPP2R5C, GNAI2, PLOD1, ATP6V1H, UBA52, IPO7, LRRC59, CCT3, RBBP4, EIF3E, PAAF1, UBD, TUBB3,
CCNE1, DARS1, ZMPSTE24, COPA, MAPK1, NUP153, LPCAT1, ATXN3, ATP2B1, ARHGEF7, DCTN2

Link: http://www.ncbi.nlm.nih.gov/gene/5713
